Organism: Homo sapiens
Source: ChEA3 tissue library, prostate
Content: genes co-expressed with the factor in samples of this tissue

Co-expressed genes (300):
GDAP2 MAN1A2 SLC30A7 ZZZ3 EVI5 ZNF566 ZYG11B RBMXL1 ST7L ZNF284 TRIM33 ZNF674 ZNF527 ZNF234 UEVLD NSUN4 ZBTB8A KLHL27 ZMYM4 EPS15 RLF USP24 SNIP1 CYP20A1 MYSM1
PGBD4 ATAD2B SERPINA10 TOGARAM1 RUFY2 TCEANC2 ZRANB3 PUS10 NMNAT1 ZNF570 PRKAA2 EYA3 DDX52 SPATA17 ZMYM6 THAP6 MAGI3 CEPT1 ZNF557 SLC25A53 WARS2 ZNF573 FAM76A ZNF283 VENTXP4
FOXJ3 BCLAF1 CCNB3P1 SRSF10 ERCC4 ABHD18 DNAJC16 RIF1 CEP104 PRPF38B GMEB1 POU2F1 RP11-762H8.2 LRRC8B ST8SIA5 SLC35A3 USP37 ODR4 MTF2 S100PBP AC005752.10 TCEANC ZNF546 TSLIG1 AMD1P4
CCDC186 GPATCH2 SLC16A4 TM2D1 ZNF326 RNPC3 LRRC19 PIK3C2A TUT4 MTPAP TMEM236 DR1 RP11-15G8.1 CTD-2521M24.4 CCDC18 ZNF124 USP15 MCOLN2 PKN2 DDI2 NPFFR1 ZNF195 ZNF430 RBM41 STXBP3
SYDE2 MIER1 MINDY2 AP003068.18 OTUD3 TRIP11 SIKE1 ZNF85 MPP4 ZNF567 ZNF542P CFAP107 RRP8 TTLL7 RSBN1 GVQW1 KLRG1 METTL15 CLCC1 ZNF426 USP33 CTCFL AC012454.4 TYW5 SCYL3
F2RL3 CA6 ZNF829 MASP2 ZNF766 CCDC27 ARID4B USP48 RP13-130D24.1 ZNF181 ZFP30 OPRD1 RC3H1 ACTR3C SPATA6 ZNF708 RAB3GAP2 KB-1980E6.2 ANKRD45 ZFYVE9 TRMT10B RP11-2I17.1 FGGY MYCBPAP STX17
SEPTIN14 GPR83 PLEKHA3 SLC24A1 MED17 TRMT13 ZNF563 C1orf52 KRIT1 ACSBG1 PTPN4 SYT5 ZNF791 RNF125 HDIP1 GNAI3 AGO3 HAUS3 LZIC DAAM1 SGK3 BCL2L14 ALG6 CCDC91 ANKRD13C
AC000367.1 CHIAP2 UBR1 DYDC1 FBXO48 FOXL2NB TYW3 FAM227B CTD-2026D20.3 ZNF136 CYP3A43 RPP14 ZNF37A RO60 SLC28A2 GPR137C CDC20B SCAF11 NFIA ATP5MGL RHD CPEB3 LRRC49 INIP CDC14A
PIGB GPBP1L1 RP11-169L17.3 USP47 DNAAF4 ZNF611 KRABD5 PTBP2 KCNG4 ZNF100 ZNF268 GPHRA TMEM266 SLC60A2 NOL9 ZNF568 CFAP92 SLC24A2 GPR155 CCDC66 PTGIR GSDMA SASS6 TNIP3 DRAXIN
ESR2 AK9 ZNF20 NUDT6 NIPAL1 MLH3 ZNF347 FAM204A ARL11 INPP5B ANGEL2 CABP4 LPO OMA1 ZDHHC17 EPB41 CNTLN RP11-44D5.1 MTND2P12 RSRC2 SLC16A10 ZNF788P UGT1A1 PPP2R3A EEA1
SCN1A DCLRE1C EFCAB7 ZNF33B ALG14 ZNF44 DNAI4 N4BP2 ZDHHC15 FFAR2 C6orf163 PRPF38A SFMBT1 SDCCAG8 TBC1D12 CEP57 CCL16 CEP350 EFCAB14 NPAT DDX25 SPMIP5 FAM47E RP11-737O24.3 LLNLF-187D8.1
RP11-454F8.2 ZNF555 BCL2L15 VTI1A ARL14EP TRMT9B CCDC171 CNR2 AC010886.2 RP11-157K17.5 MOGAT3 DNAJC24 MRPS17P1 RP11-386I23.1 AK7 ZFAND4 MGA BNIP3P28 CTD-2245F17.3 POLK DNAH14 DSTYK HOOK1 ZNF564 RP11-583F2.1

Transcription factor: ZNF644 (zinc finger protein 644)
